microRNA set: regulation of mitotic sister chromatid separation
Species: Homo sapiens
Database: miEAA, miRPathDB GO Biological process mature

microRNAs (6):
- hsa-miR-100-5p
- hsa-miR-215-5p
- hsa-miR-192-5p
- hsa-miR-193b-3p
- hsa-miR-944
- hsa-miR-26a-5p
